GO term: positive regulation of mesenchymal stem cell proliferation
Species: Sus scrofa
Database: Gene Ontology annotations
Description: Any process that activates or increases the frequency, rate or extent of mesenchymal stem cell proliferation.
Identifier: GO:1902462
Synonyms: positive regulation of MSC proliferation; up regulation of mesenchymal stem cell proliferation; up regulation of MSC proliferation; up-regulation of mesenchymal stem cell proliferation; up-regulation of MSC proliferation; upregulation of mesenchymal stem cell proliferation
Parent terms: is a regulation of mesenchymal stem cell proliferation; is a positive regulation of stem cell proliferation
Regulates: positively regulates mesenchymal stem cell proliferation
Aspect: biological process
Evidence codes: IEA electronic annotation

Genes annotated directly: involved in, IEA (4):
TGFB1, TGFBR1, FERMT2, VEGFC
